autosomal dominant tubulointerstitial kidney disease
Homo sapiens, Rat Genome Database disease ontology annotations

A kidney disease that is characterized by normal urinalysis and slowly progressive chronic kidney disease, usually first noted in the teen years and progressing to end-stage renal disease between the third and seventh decades.

Identifier: DOID:0060062
Synonyms: ADTKD; familial juvenile hyperuricemic nephropathy; FJHN; GCKD; glomerulocystic kidney disease; hereditary interstitial kidney disease
Parent terms: is a autosomal dominant disease; is a hyperuricemia; is a kidney disease
Child terms with annotated genes: autosomal dominant tubulointerstitial kidney disease 2 (3); autosomal dominant tubulointerstitial kidney disease 4 (1); autosomal dominant tubulointerstitial kidney disease 5 (2); autosomal dominant tubulointerstitial kidney disease 6 (1); autosomal dominant tubulointerstitial kidney disease 1 (1); familial juvenile hyperuricemic nephropathy 3 (1); renal cysts and diabetes syndrome (5)
Evidence codes: ISS sequence or structural similarity

Genes annotated directly (1):
- UMOD (uromodulin): ISS from MouseDO

Further genes annotated to more specific terms (10):
ABCG5, MUC1, REN, APOA4, PARK7, SEC61A1, PAX2, HNF1B, PRKAG2, GATA4
